Organism: Homo sapiens
Source: Probes & Drugs

Targets (11):
- ALDH1A1 (aldehyde dehydrogenase 1 family member A1): biochemical pActivity 4.65
- AMPC: biochemical pActivity 5.4
- CASP1 (caspase 1): biochemical pActivity 4.6
- HPGD (15-hydroxyprostaglandin dehydrogenase): biochemical pActivity 4.75
- HSD17B10 (hydroxysteroid 17-beta dehydrogenase 10): biochemical pActivity 4.6
- KDM4E (lysine demethylase 4E): biochemical pActivity 4.85
- KMT2A (lysine methyltransferase 2A): biochemical pActivity 4.6
- LEF: biochemical pActivity 4.8
- MEN1 (menin 1): biochemical pActivity 4.6
- PLEC (plectin): biochemical pActivity 5.62
- POLB (DNA polymerase beta): biochemical pActivity 5.05

Compound: PD232875
